microRNA set: GO0007406 negative regulation of neuroblast proliferation
Species: Mus musculus
Database: miEAA, miRWalk GO mature

microRNAs (21):
- mmu-let-7d-5p
- mmu-miR-103-3p
- mmu-miR-124-3p
- mmu-miR-128-3p
- mmu-miR-137-3p
- mmu-miR-149-5p
- mmu-miR-15a-5p
- mmu-miR-17-5p
- mmu-miR-205-5p
- mmu-miR-206-3p
- mmu-miR-223-3p
- mmu-miR-24-3p
- mmu-miR-301b-3p
- mmu-miR-30a-5p
- mmu-miR-30d-5p
- mmu-miR-34b-5p
- mmu-miR-381-3p
- mmu-miR-495-3p
- mmu-miR-541-5p
- mmu-miR-758-3p
- mmu-miR-9-5p
